Organism: Homo sapiens
Source: Human Protein Atlas

Genes (335):
ABHD12, ABRACL, ACP2, ACP3, ACP5, ADAP1, ADAP2, ADORA3, ADPGK, AGTRAP, AIF1, AIFM3, AKR1B1, ALDH3B1, ALOX5, ALOX5AP, AMDHD2, AMPD3, AP1B1, AP2S1, APOBR, ARHGAP30, ARHGAP9, ARL11, ARPC3,
ARRB2, ASGR2, ATP6AP1, ATP6V0B, ATP6V0C, ATP6V0D1, ATP6V1B2, ATP6V1F, BATF, BCAT1, BEST1, BLVRA, BLVRB, BRI3, BTK, C1orf162, C1QA, C1QB, C1QC, C2, C3AR1, C4BPB, C5AR1, C5AR2, CABP4,
CAPG, CARD9, CATSPER1, CCL18, CCR1, CD14, CD163, CD180, CD209, CD300A, CD300C, CD33, CD53, CD68, CD84, CD86, CDCP1, CEP55, CFP, CHID1, CIAO2A, CLEC4G, CLEC7A, CLN6, CMTM7,
CNDP2, COMMD9, CORO1A, CPVL, CR1, CREG1, CRYBB1, CSF1R, CSF3R, CSTB, CTSA, CTSB, CTSD, CTSL, CTSS, CTSZ, CYBA, CYBB, CYP2S1, CYRIB, DENND2D, DOCK2, DOK2, DOK3, DPP7,
EBI3, EMB, EMILIN2, EPB41L3, EVI2A, EVI2B, F13A1, FBP1, FBXO41, FCER1G, FCGBP, FCGR2A, FCGR2B, FCGR2C, FCGR3A, FCGRT, FCHO1, FERMT3, FGD2, FMN1, FOLR2, FPR3, FTL, FUCA1, GABRB2,
GALNT6, GBGT1, GLB1, GLIPR1, GLMP, GMIP, GNA15, GNS, GPR137B, GPR183, GPR34, GPR84, GRB2, GRN, HAVCR2, HCK, HCLS1, HK3, HMOX1, HSPA6, IFI30, IGFLR1, IGSF21, IGSF6, IL10,
IL10RA, IL18, IQGAP2, IRF5, ITGAM, ITGB2, JPT1, KCNAB2, KCNE1, KCNE3, KCNK13, KCNQ1, KMO, KYNU, LAIR1, LAMTOR2, LAPTM5, LAT2, LCP1, LILRA2, LILRA5, LILRA6, LILRB1, LILRB2, LILRB3,
LILRB4, LILRB5, LIPA, LPAR5, LRRC25, LY86, LYVE1, M6PR, MACROH2A1, MAFB, MAN2B1, MAPKAPK3, MARCHF1, MARCO, MCOLN1, MEFV, MFSD1, MGAT1, MPEG1, MPP1, MRC1, MS4A14, MS4A4A, MS4A6A, MS4A7,
MSR1, MYO1F, MYO5A, MYO7A, NAGPA, NAIP, NANS, NCF2, NCKAP1L, NCSTN, NEFH, NFAM1, NLRC4, NPC2, NPL, NXF3, OAZ1, OPN3, OSCAR, OTOA, OTULINL, P2RY1, PARVG, PDE6B, PIK3AP1,
PIK3R5, PILRA, PKD1L3, PLA2G15, PLA2G7, PLB1, PLD3, PLEK, PLEKHB2, PLTP, PMFBP1, PNKD, PPP1CA, PRSS36, PSTPIP1, PTAFR, PTPN6, PTPRO, RAB39A, RASGRP4, RBM47, RENBP, RETN, RGL1, RGS19,
RHOG, RNASE1, RNASE2, RNASE6, RNASET2, RNF149, RPS6KA1, S100A11, SAMSN1, SASH3, SCAMP2, SCIMP, SELPLG, SHTN1, SIGLEC1, SIGLEC11, SIGLEC14, SIGLEC16, SIGLEC7, SIGLEC9, SIRPA, SIRPB1, SIRPB2, SLA, SLAMF8,
SLC11A1, SLC16A10, SLC22A16, SLC29A3, SLC31A1, SLC36A1, SLC37A2, SLC38A7, SLC6A12, SLC7A7, SLCO2B1, SMAP2, SOAT1, SOWAHD, SPI1, SPP1, ST14, STAB1, STAC3, STXBP2, SUSD1, SYK, TBXAS1, TCHH, TEC,
TET3, TFEC, THEMIS2, TIMD4, TIPE2, TLR1, TLR2, TLR6, TLR8, TMEM106A, TMEM121B, TMEM150B, TMEM236, TMIGD3, TNFRSF11A, TNFSF13, TPBGL, TPP1, TREM2, TRIM14, TRPV4, TTYH3, TYROBP, UBXN11, UCP2,
UNC93B1, VAC14, VAMP8, VAV3, VENTX, VNN1, VSIG4, WAS, WDFY4, ZC3H12D

Gene class: Adipose subcutaneous - Macrophages (cell type enriched in tissue)
